Disease: polycystic ovary syndrome
Species: Xenopus tropicalis
Database: Alliance of Genome Resources disease annotations
Description: An ovarian dysfunction that is characterized by hyperandrogenism, polycystic ovaries, hirsutism, oligomenorrhea or amenorrhea, anovulation and excessive body weight.
Identifier: DOID:11612
Synonyms: hyperandrogenemia; multicystic ovaries; PCO; PCO1; PCOS; PCOS1
Parent terms: is a ovarian dysfunction; is a syndrome; is a ovarian cyst
Evidence codes: IEA electronic annotation

Associated genes (56):
- adipoq (adiponectin, C1Q and collagen domain containing): marker via orthology, IEA based on ADIPOQ (Hsa)
- adra1a (adrenoceptor alpha 1A): marker via orthology, IEA based on Adra1a (Rno)
- adra1b (adrenoceptor alpha 1B): marker via orthology, IEA based on Adra1b (Rno)
- adra1d (adrenoceptor alpha 1D): marker via orthology, IEA based on Adra1d (Rno)
- adrb2 (adrenoceptor beta 2): marker via orthology, IEA based on Adrb2 (Rno)
- akr1c2 (aldo-keto reductase family 1, member C2): marker via orthology, IEA based on Akr1c3 (Rno)
- akr1c3 (aldo-keto reductase family 1, member C3): marker via orthology, IEA based on Akr1c3 (Rno)
- akr1c4 (aldo-keto reductase family 1, member C4): marker via orthology, IEA based on Akr1c3 (Rno)
- akt2 (v-akt murine thymoma viral oncogene homolog 2): implicated via orthology, IEA based on Akt2 (Mmu)
- amh (anti-Mullerian hormone): marker via orthology, IEA based on AMH (Hsa)
- anxa1 (annexin A1 gene 1): marker via orthology, IEA based on Anxa1 (Rno)
- anxa1.3 (annexin A1 gene 3): marker via orthology, IEA based on Anxa1 (Rno)
- ar (androgen receptor): implicated via orthology, IEA based on AR (Hsa)
- atp5f1b (ATP synthase F1 subunit beta): marker via orthology, IEA based on Atp5f1b (Rno)
- bcl2 (B-cell CLL/lymphoma 2): marker via orthology, IEA based on Bcl2 (Rno)
- capn10 (calpain 10): implicated via orthology, IEA based on CAPN10 (Hsa)
- ccnd1 (cyclin D1): implicated via orthology, IEA based on cyd-1 (Cel)
- ccnd2 (cyclin D2): implicated via orthology, IEA based on cyd-1 (Cel)
- ccndx (cyclin Dx): implicated via orthology, IEA based on cyd-1 (Cel)
- cd36 (CD36 molecule (CD36 blood group)): implicated via orthology, IEA based on Cd36 (Rno)
- cd36l (CD36 molecule (thrombospondin receptor)-like): implicated via orthology, IEA based on Cd36 (Rno)
- comt (catechol-O-methyltransferase): marker via orthology, IEA based on COMT (Hsa)
- comt.2 (catechol-O-methyltransferase gene 2): marker via orthology, IEA based on COMT (Hsa)
- cyp17a1 (cytochrome P450 family 17 subfamily A member 1): marker via orthology, IEA based on CYP17A1 (Hsa)
- cyp19a1 (cytochrome P450 family 19 subfamily A member 1): implicated via orthology, IEA based on CYP19A1 (Hsa) | marker via orthology, IEA based on Cyp19a1 (Rno)
- cyp1a1 (cytochrome P450 family 1 subfamily A member 1): implicated via orthology, IEA based on CYP1A1 (Hsa)
- fst (follistatin): implicated via orthology, IEA based on FST (Hsa)
- gip (gastric inhibitory polypeptide): marker via orthology, IEA based on GIP (Hsa)
- gpx3 (glutathione peroxidase 3): marker via orthology, IEA based on Gpx3 (Rno)
- hsd17b7 (hydroxysteroid (17-beta) dehydrogenase 7): marker via orthology, IEA based on Hsd17b7 (Rno)
- igf1 (insulin like growth factor 1): marker via orthology, IEA based on IGF1 (Hsa)
- LOC100135405 (uncharacterized LOC100135405): marker via orthology, IEA based on COMT (Hsa)
- LOC101733893 (prostaglandin-E(2) 9-reductase-like): marker via orthology, IEA based on Akr1c3 (Rno)
- LOC116406435 (aldo-keto reductase family 1 member C15-like): marker via orthology, IEA based on Akr1c3 (Rno)
- LOC116408900 (progesterone receptor-like): marker via orthology, IEA based on Pgr (Rno)
- LOC116411652 (retinoic acid receptor responder protein 2-like): marker via orthology, IEA based on Rarres2 (Rno)
- LOC116411653 (retinoic acid receptor responder protein 2-like): marker via orthology, IEA based on Rarres2 (Rno)
- LOC734139 (novel aldo-keto reductase family 1 c (akr1c) protein): marker via orthology, IEA based on Akr1c3 (Rno)
- mmp2 (matrix metallopeptidase 2): marker via orthology, IEA based on Mmp2 (Rno)
- ncoa2 (nuclear receptor coactivator 2): implicated via orthology, IEA based on Ncoa2 (Rno)
- ncor1 (nuclear receptor corepressor 1): implicated via orthology, IEA based on Ncor1 (Rno)
- ngf (nerve growth factor): implicated via orthology, IEA based on NGF (Hsa)
- ngfr (nerve growth factor receptor): marker via orthology, IEA based on Ngfr (Rno)
- nr3c1 (nuclear receptor subfamily 3 group C member 1): marker via orthology, IEA based on Nr3c1 (Rno)
- nr3c2 (nuclear receptor subfamily 3 group C member 2): implicated via orthology, IEA based on Nr3c2 (Rno)
- pde4d (phosphodiesterase 4D): marker via orthology, IEA based on Pde4d (Rno) | implicated via orthology, IEA based on Pde4d (Rno)
- pecam1 (platelet and endothelial cell adhesion molecule 1): marker via orthology, IEA based on PECAM1 (Hsa)
- pgr (progesterone receptor): marker via orthology, IEA based on Pgr (Rno)
- serpine1 (serpin peptidase inhibitor, clade E (nexin, plasminogen activator inhibitor type 1), member 1): marker via orthology, IEA based on SERPINE1 (Hsa)
- star (steroidogenic acute regulatory protein): marker via orthology, IEA based on Star (Rno)
- th (tyrosine hydroxylase): marker via orthology, IEA based on Th (Rno)
- tnfsf10 (TNF superfamily member 10): marker via orthology, IEA based on Tnfsf10 (Rno)
- vdr (vitamin D receptor): implicated via orthology, IEA based on VDR (Hsa)
- vegfa (vascular endothelial growth factor A): marker via orthology, IEA based on VEGFA (Hsa)
- vegfb (vascular endothelial growth factor B): marker via orthology, IEA based on VEGFA (Hsa)
- XB5895996 (provisional ortholog of carbonyl reductase 1): marker via orthology, IEA based on Akr1c3 (Rno)
